Disease: esophagus small cell carcinoma
Species: Danio rerio
Database: Alliance of Genome Resources disease annotations
Identifier: DOID:7134
Synonyms: oat cell carcinoma of esophagus; Oat cell carcinoma of oesophagus; oesophagus small cell carcinoma
Parent terms: is a small cell carcinoma; is a esophageal carcinoma
Evidence codes: IEA electronic annotation

Associated genes (8):
- krt15 (keratin 15): marker via orthology, IEA based on Krt14 (Rno)
- krt96 (keratin 96): marker via orthology, IEA based on Krt14 (Rno)
- krt97 (keratin 97): marker via orthology, IEA based on Krt14 (Rno)
- cyt1l (type I cytokeratin, enveloping layer, like): marker via orthology, IEA based on Krt14 (Rno)
- krt92 (keratin 92): marker via orthology, IEA based on Krt14 (Rno)
- cyt1 (type I cytokeratin, enveloping layer): marker via orthology, IEA based on Krt14 (Rno)
- krt91 (keratin 91): marker via orthology, IEA based on Krt14 (Rno)
- krt17 (keratin 17): marker via orthology, IEA based on Krt14 (Rno)
